Set: fuse
Organism: Homo sapiens
Source: Harmonizome dataset GeneRIF Biological Term Annotations
Set type: biological term
Association: gene-biological term associations from literature-supported statements describing functions of genes
Measurement: association by literature curation

Genes (18):
- CGA (glycoprotein hormones, alpha polypeptide)
- EEA1 (early endosome antigen 1)
- FGFR1 (fibroblast growth factor receptor 1)
- FGFR3 (fibroblast growth factor receptor 3)
- FUBP1 (far upstream element binding protein 1)
- FUSE (polykaryocytosis promoter)
- IZUMO1 (izumo sperm-oocyte fusion 1)
- KAT5 (lysine acetyltransferase 5)
- KMT2A (lysine methyltransferase 2A)
- MCOLN1 (mucolipin TRP cation channel 1)
- MUL1 (mitochondrial E3 ubiquitin protein ligase 1)
- MYC (MYC proto-oncogene, bHLH transcription factor)
- PDGFRB (platelet derived growth factor receptor beta)
- PDLIM7 (PDZ and LIM domain 7)
- PUF60 (poly(U) binding splicing factor 60)
- TACC1 (transforming acidic coiled-coil containing protein 1)
- TACC3 (transforming acidic coiled-coil containing protein 3)
- TFEB (transcription factor EB)
